MAP kinase kinase activity (GO:0004708)
Rattus norvegicus, miEAA, GO Annotations indirect mature

microRNAs (1):
- rno-miR-290
